GO term: glucosidase II complex
Species: Xenopus tropicalis
Database: Gene Ontology annotations
Description: A heterodimeric complex that catalyzes the trimming of glucose residues from N-linked core glycans on newly synthesized glycoproteins.
Identifier: GO:0017177
Parent terms: is a endoplasmic reticulum protein-containing complex; is a glucosidase complex
Aspect: cellular component
Evidence codes: IBA biological aspect of ancestor

Genes annotated directly (2):
- ganab (glucosidase II alpha subunit): part of, IBA
- prkcsh (PRKCSH beta subunit of glucosidase II): part of, IBA
